Organism: Homo sapiens
Source: DSigDB
Evidence: ChEMBL activity

Targets (1):
- CYP3A4 (cytochrome P450 family 3 subfamily A member 4): Potency 3162.3 nM

Compound: aldrin
